Organism: Homo sapiens
Source: CellMarker 2.0
Tissue: Undefined
Condition: Clear cell renal cell carcinoma

Marker genes (5):
- TLR2 (toll like receptor 2): experiment (PMID 35440542)
- MSR1 (macrophage scavenger receptor 1): experiment (PMID 35440542)
- FCGR1A (Fc gamma receptor Ia): experiment (PMID 35440542)
- CD163 (CD163 molecule): experiment (PMID 35440542)
- ITGAM (integrin subunit alpha M): experiment (PMID 35440542)

Cell type: Macrophage, Undefined, Clear cell renal cell carcinoma
Cell Ontology: CL:0000235
Papers: A proteogenomic analysis of clear cell renal cell carcinoma in a Chinese population. Nature communications 2022 (PMID 35440542)
